Organism: Rattus norvegicus
Source: Gene Ontology annotations
Aspect: molecular function
Evidence codes: IBA biological aspect of ancestor; IEA electronic annotation; ISO sequence orthology; ISS sequence or structural similarity

Genes annotated directly (6):
- Nsg2 (neuronal vesicle trafficking associated 2): enables, IEA
- Cltc: enables, IEA; IBA; ISO
- Hip1r (huntingtin interacting protein 1 related): enables, IEA; ISO
- Nsg1 (neuronal vesicle trafficking associated 1): enables, IEA
- Caly (calcyon neuron-specific vesicular protein): enables, IEA; ISS; ISO
- Hip1 (huntingtin interacting protein 1): enables, ISO

GO term: clathrin light chain binding
Binding to a clathrin light chain.
Identifier: GO:0032051
Parent terms: is a clathrin binding
